Fusion Of Vertebral Arches (MP:0004613)
Mus musculus, Enrichr library KOMP2 Mouse Phenotypes 2022

Set type: genes associated with a phenotype
Resource: https://www.mousephenotype.org/

Genes (12):
- Aff3 (AF4/FMR2 family, member 3)
- Arpc1b (actin related protein 2/3 complex, subunit 1B)
- Cbx5 (chromobox 5)
- Dnase1l2 (deoxyribonuclease 1-like 2)
- Fgf20 (fibroblast growth factor 20)
- Pals2 (protein associated with LIN7 2, MAGUK family member)
- Rlim (ring finger protein, LIM domain interacting)
- Slc25a4 (solute carrier family 25 (mitochondrial carrier, adenine nucleotide translocator), member 4)
- Spred1 (sprouty protein with EVH-1 domain 1, related sequence)
- Ube2g1 (ubiquitin-conjugating enzyme E2G 1)
- Wac (WW domain containing adaptor with coiled-coil)
- Wdr37 (WD repeat domain 37)
